Organism: Homo sapiens
Source: Harmonizome dataset CTD Gene-Chemical Interactions
Set type: chemical
Association: gene-chemical associations by manual literature curation
Measurement: association by literature curation

Genes (21):
PTPN12, CCL5, TP53, POMC, EDN1, CASP3, TNF, IFNG, CXCL10, IL10, CALCA, ACHE, AKR1B1, IL5, HIF1A, CD86, BCAR1, MAPK3, MAPK1, IL12B, CRH

Gene list: Nitric Oxide Donors
An agent, with unique chemical structure and biochemical requirements, which generates nitric oxide. (Chemical Entities of Biological Interest Ontology, CHEBI_50566)
Link: http://ctdbase.org/detail.go?type=chem&acc=D020030
